# 3-chloroallyl aldehyde dehydrogenase activity

Organism: Homo sapiens
Source: Gene Ontology annotations
Aspect: molecular function
Evidence codes: IBA biological aspect of ancestor; IEA electronic annotation; ISS sequence or structural similarity; TAS traceable author statement

Catalysis of the reaction: 3-chloroallyl aldehyde + H2O = 2 H+ + 2 e- + 3-chloroacrylic acid.

Genes annotated directly (5):
- ALDH3A1 (aldehyde dehydrogenase 3 family member A1): enables, IBA
- ALDH3B1 (aldehyde dehydrogenase 3 family member B1): enables, TAS PMID:7828891
- ALDH3A2 (aldehyde dehydrogenase 3 family member A2): enables, IBA
- ALDH3B2 (aldehyde dehydrogenase 3 family member B2): enables, TAS PMID:8890755
- ALDH1A2 (aldehyde dehydrogenase 1 family member A2): enables, ISS; IEA

Identifier: GO:0004028
Parent terms: is a oxidoreductase activity, acting on the aldehyde or oxo group of donors, NAD or NADP as acceptor
